Gene group: Two-pore domain k[+] channel subunits (K2P)
Species: Drosophila melanogaster
Database: FlyBase gene groups
Identifier: FBgg0000045
Parent terms: subgroup of Potassium channel subunits (KCN)

Members (11):
- CG42594 (uncharacterized protein)
- Task7 (TWIK-related acid-sensitive K[+] channel 7)
- CG43155 (uncharacterized protein)
- CG1688 (uncharacterized protein)
- Ork1 (Open rectifier K[+] channel 1)
- galene (galene)
- Task6 (TWIK-related acid-sensitive K[+] channel 6)
- sand (sandman)
- CG34396 (uncharacterized protein)
- CG10864 (uncharacterized protein)
- CG42340 (uncharacterized protein)
